increased angiotensin I-converting enzyme activity
Rattus norvegicus, Rat Genome Database, Mammalian Phenotype annotations

greater activity of the exopeptidase that catalyses the conversion of angiotensin I to angiotensin II, a potent vasoconstrictor, and is also involved in the inactivation of bradykinin

Identifier: MP:0003184
Synonyms: increased ACE activity
Parent terms: is a abnormal angiotensin I-converting enzyme activity

Genes whose perturbation gives this phenotype (1):
- Ace (angiotensin I converting enzyme): PMID:16229862
